Organism: Rattus norvegicus
Source: SMPDB, Enrichment Map gene sets
Note: members projected from human orthologs

Genes (19):
- Hsd17b7 (hydroxysteroid (17-beta) dehydrogenase 7)
- Cyp51 (cytochrome P450, family 51)
- Fdft1 (farnesyl diphosphate farnesyl transferase 1)
- Dhcr24 (24-dehydrocholesterol reductase)
- Soat1 (sterol O-acyltransferase 1)
- Mvd (mevalonate diphosphate decarboxylase)
- Sqle (squalene epoxidase)
- Ebp (EBP, cholestenol delta-isomerase)
- Idi1 (isopentenyl-diphosphate delta isomerase 1)
- Ggps1 (geranylgeranyl diphosphate synthase 1)
- Msmo1 (methylsterol monooxygenase 1)
- Lipa (lipase A, lysosomal acid type)
- Lss (lanosterol synthase)
- Pmvk (phosphomevalonate kinase)
- Fdps (farnesyl diphosphate synthase)
- Sc5d (sterol-C5-desaturase)
- Tm7sf2 (transmembrane 7 superfamily member 2)
- Hmgcr (3-hydroxy-3-methylglutaryl-CoA reductase)
- Acat2 (acetyl-CoA acetyltransferase 2)

Pathway: Rosuvastatin Action Pathway
Identifier: SMP0000092
